# Heart - Atrial Appendage Female 50-59

Organism: Homo sapiens
Source: Enrichr library GTEx Tissues V8 2023
Set type: genes expressed above or below average in a tissue or tissue sample
Resource: https://gtexportal.org/home/

Up-regulated or higher (100):
NPPA, FGF23, PCOLCE2, DHRS7C, PRKAG2, RYR2, PPARGC1A, COX6B1, SHD, NDUFAB1, PLA2G5, MYL7, GATA4, HSPB3, POPDC2, MYBPC3, CHCHD10, OR10P1, MYBPHL, NRTN, NKX2-5, TNNT2, COX7A1, CHRNE, ACTC1,
VASH1, BMP10, ANKRD1, MYLK3, NES, DOK7, OTOGL, CYP2J2, SBK2, HSPB2, CASQ2, LAPTM4B, C14orf180, SCN5A, FGF12, RILPL1, CIB2, ASPG, SLC25A4, DAND5, NMRK2, NDUFA11, ADAMTSL2, HHATL, SBK3,
MT1HL1, DKK3, HRC, MYOZ2, TBX20, GRXCR2, XIRP1, WNK2, COX5B, ADAMTS7, ALPK2, RBM20, FITM2, TBX5, KRABD3, NEBL, TRIM55, RABGAP1L, TSPAN18, KCNIP2, ITGB1BP2, RBPMS2, MYL4, MYH6, TECRL,
COX7B, PAM, NKX2-6, CORIN, SSTR5, TMEM182, MYZAP, FABP3, CPNE5, CYSLTR2, CRIP2, CCDC141, RD3L, IGSF5, UQCRB, NDUFA1, HCN4, S100A1, PXDNL, NPPB, SLC4A3, TMT1B, HTRA3, PRR32, COXFA4
